Organism: Homo sapiens
Source: Harmonizome dataset GEO Signatures of Differentially Expressed Genes for Diseases
Set type: disease perturbation
Association: gene-disease associations by differential expression of gene following disease perturbation
Measurement: gene expression by microarray

Increased expression (300):
ANKRD2, LIMS1, RAB11FIP5, BAG3, SLC66A2, ATXN2, PDCD7, MSL1, PRDX2, AKIRIN2, CSRP3, RCAN1, MRPL43, NKIRAS2, BNIP3, VPS26C, POLR2G, PRRC1, PDLIM1, LAMTOR1, IGBP1, HSPH1, DIAPH1, CDC42SE1, MAEA,
STX7, PTDSS1, HSPA1L, XIRP1, PUF60, SDHAF1, PSMD13, SRPK3, MYH14, LONP1, MRPL27, NRAP, WFS1, COX7A2L, CDC5L, VPS53, UCK2, WDR1, MRPS18B, DDX56, PARD3, ODC1, POLR2D, SDR42E1, ATG13,
ARHGEF25, MAPT, SSX2IP, DGUOK, THUMPD1, DNAJB6, PDE8A, ARPP19, PSMB3, COL4A1, DDR1, EIF4EBP1, SNAP47, USP3, SOS1, CAV3, SMAD1, GTF2A1, PRPF19, COL4A2, DFFA, UBE2V1, ADGRG1, SMPD2, DBNDD2,
TMEM222, PKIG, DOHH, GTF2H4, MTMR9, LAMTOR3, LMNA, LMO7, PLA2G12A, ZBTB20, KIF22, TEX30, LRRC4B, DDB1, ATP6V1E1, SKP1, MRPL18, BOLA3, EIF2B4, ZMAT3, PHLPP1, ANKRD17, MRPL28, TRAK1, TRNT1,
TRAF3, HSPB8, GTPBP1, DNAJA3, DUSP12, INCA1, SVIL, DHRS7, CAPZA1, HSPA9, DCTN1, UBR7, TBC1D23, UNC119B, NFIB, ZNF292, ZNFX1, MAGOH, FAM151A, TSNAX, LEMD2, GABARAP, ZNF703, AGTRAP, WWTR1,
PREPL, COPS4, GRINA, ZSWIM7, HAT1, EGLN2, SLMAP, PIAS3, FGF6, ATP1A2, PHF23, TNPO2, AP1G1, WSB2, PNPLA2, ERH, APP, MRPS12, DNAJB2, SNRNP25, ABLIM1, H3C3, SWI5, NIT1, STAM,
SGCG, ZC3H12C, H2AZ2, RAB31, MAPK12, TMED7, LPP, VPS26B, IGF2, COLGALT1, SLC25A20, DENND5A, SQSTM1, WBP1, LDAF1, CD160, ST3GAL5, PTPN1, PSMC2, RAF1, TUBA1B, RASA3, SLC35E1, GNB2, JOSD2,
CDK2AP2, PLRG1, CTPS2, NDUFA2, NCKAP1, EXOC8, SNAPC2, NDUFB3, PLEKHO1, RCSD1, RNF181, TCF12, NTPCR, FARS2, ADIPOR2, POMGNT1, ZP2, RIT1, UBXN1, VAC14, MEF2D, TRAPPC2L, TSEN34, LSM3, BCKDHB,
SAMM50, ABCF1, SMNDC1, PDCD2L, LAS1L, INPPL1, LMF1, CYB5R4, CUL2, TMEM131, PPM1G, SSPN, MRPL20, NCOR1, BAZ1B, APC, SAE1, SLC25A36, DDX24, METTL1, RB1, SFR1, RALBP1, MDN1, ATXN10,
CPNE3, AMOT, SPPL3, OXT, UBFD1, LENG9, HDHD5, HIGD2A, ANK3, ACP1, NPEPL1, CUL4A, LANCL1, NDUFV1, TP53, FTH1, MTA2, PCBP2, NME1, CUL1, DNTTIP2, AAMP, NUCLEOLIN, PRKCA, RELA,
PHB2, NMT1, PSMD4, PPP2R5A, IQGAP1, GIT1, CHD4, UBXN6, TRAPPC3, COL13A1, SMU1, DPF2, HMGN1, DCAF1, CTSD, NIP7, TOM1, MRPL2, GPC4, INPP5K, ZZZ3, NFXL1, AXIN1, NAV2, ATP6V1C1,
THAP12, APBB2, NXN, CRAT, EIF1B, RANGAP1, CDKN1A, TMEM11, ENAH, ATG7, GDPD3, POLR2E, COX17, OGFOD2, PTP4A1, DNAJC1, RGS2, ARID1A, AGRP, SF3B3, SMAP2, QRICH1, RAB11B, PSMA7, STX4

Decreased expression (300):
TMEM208, CD59, VMP1, HGSNAT, SENP3, CDK4, CDK8, FKBP9, DNAJC4, RPS27A, IL1R1, ATP5MC2, LPIN1, GP5, DAZ2, ANKFY1, MAD2L1, NUDT3, DDX19B, STMN2, TBC1D14, CHCHD3, ALG2, GNPDA1, TM2D2,
PLPBP, PARL, ZBTB35, REEP5, TM9SF1, PROCR, RP9, SYNJ2BP, DNM1L, GOT2, GATM, HOXC8, FBXW4, PEX11B, INTS3, ITGB7, JKAMP, SLC35H1, HES2, NAA10, NEDD9, AK4, FMC1, RRN3, COPE,
HIF3A, AKR1A1, MPV17, GOLM1, CUL7, RSU1, SMPDL3A, NUP50, BRAP, CPT2, CSF1, DRD2, SOCS5, DPYSL2, ATP5F1D, SREBF1, RBM15, NDFIP2, POLR1H, ZFYVE19, SIPA1, RIN2, CYFIP1, NDUFA13, ATOX1,
SUDS3, WIZ, EGFL8, WLS, PTCH1, CKB, DNAJC9, TMX1, FBXO45, SIX5, RNF19A, VPS54, RGS3, BCAT2, NOG, STUB1, ATG12, NEDD1, FLOT1, OSTF1, RAB4A, GOLGA3, ELOF1, SELENOK, SLC7A2,
ARMC10, RIC8A, HOPX, NDUFV2, NCOA1, NOP53, DDX21, FDFT1, CXXC1, CTNND1, KLC1, VRK3, RPS29, NECAP1, CDKN2C, NUDT16L1, SELENOH, FOXRED1, PPIA, TOMM7, PLK2, IL9R, RER1, SYT3, ACTB,
LEFTY1, EFHD2, MBTD1, CRCP, DTYMK, IPO11, IFRD2, PALM, GLE1, ATP4A, OSBPL5, MERTK, ACP6, TENM4, PARP16, FBXL3, ANAPC1, QNG1, EXTL3, BLVRA, EDF1, MSX2, SOD1, ADCY4, THAP4,
G0S2, AP3S1, SEC31A, CASP9, RPS26, REG1A, GSN, GKAP1, ITSN1, CDIPT, KGD4, YWHAQ, CTSV, CDK18, RNH1, CNPY2, ZNF322, FAM8A1, PGM2, PI4K2A, TTC17, TM9SF3, MDH1, MITF, DCAF11,
YY1, S100PBP, RPL10, CHMP2B, SLC39A1, SRP14, AP1M1, FZD8, C1QTNF1, PPP4R2, CWC15, SNX9, NKX2-8, TM4SF1, SLC30A1, TUBB3, APLNR, LPGAT1, SLC37A4, NDRG1, RFC1, JAM3, TXNRD2, CDC16, PRPF38A,
RPL5, MFN1, PPOX, RPS12, MYDGF, CLMB, ARHGAP1, COPZ2, SMARCA4, UNG, SDC3, TNFRSF1B, CDKN3, CDH4, CRYGS, SF3A3, GUCY2C, MNAT1, GRIK5, GBA1, HK2, SRSF2, RBPJ, MEMO1, PTGES,
RGS19, MBD6, TCF7L2, UBA1, OAS1, CD200, SETD6, RRAGC, MPHOSPH9, RNF20, DGAT1, TAGLN, ESR2, MAP2K6, ETFBKMT, CNOT1, P2RX7, UBE2V2, ITK, NR1D1, PLXNA1, TBCEL, PTGDS, H3C7, NT5E,
RNASEH2B, GOLGA7, ANAPC11, WNT5B, DMBT1, GON4L, DDX49, SEC61A2, LRWD1, HLTF, KHK, RNF4, RPS24, TMEM109, GPX3, FMNL3, CSHL1, CTPS1, PCGF2, MAST3, CLPTM1L, TEF, PHLDB1, GATAD2A, MLX,
SPCS2, UTS2R, ARRB1, GARIN2, CTNNA1, NICN1, TIMP3, RIPK1, IHH, ITGA3, ME1, DPP8, SOCS2, ZBTB45, PPP1R7, ARHGEF18, SFXN5, RACK1, INTS4, ALDH7A1, ZKSCAN3, SIGMAR1, ANXA3, NECTIN2, PPP1R12C

Gene list: Nemaline Myopathy_Gastrocnemius Muscle_GSE3384
Study: GSE3384
Link: http://www.ncbi.nlm.nih.gov/geo/query/acc.cgi?acc=GSE3384
